Organism: Drosophila melanogaster
Source: FlyEnrichr library GO Biological Process 2018
Set type: genes annotated to a Gene Ontology biological process

Genes (56):
Taf12L mrn MED16 nht Taf6 Ssl1 Polr2I Taf4 Trf2 MED31 hay MED4 ear Polr2G mia Taf10b MED6 caz TfIIA-S-2 Polr2D Taf11 Spt3 Trf TfIIFalpha TfIIEalpha
TfIIB Arc42 TfIIEbeta MED14 Tfb4 MED1 skd Mat1 Xpd M1BP Taf9 Taf10 can Taf5 Tfb1 Taf8 Tfb5 MED24 Taf12 MED17 TfIIA-L Taf13 Tbp Taf1 MED30
Taf7 Taf2 Gas41 TfIIFbeta TfIIA-S CycH

Gene set: transcription initiation from RNA polymerase II promoter (GO:0006367)
